Organism: Homo sapiens
Source: Probes & Drugs

Targets (6):
- RORC (RAR related orphan receptor C): biochemical pActivity 4.8
- HPGD (15-hydroxyprostaglandin dehydrogenase): biochemical pActivity 4.5
- KDM4E (lysine demethylase 4E): biochemical pActivity 4.7
- ALDH1A1 (aldehyde dehydrogenase 1 family member A1): biochemical pActivity 4.6
- GLA (galactosidase alpha): biochemical pActivity 4.6
- GAA (alpha glucosidase): biochemical pActivity 4.5

Compound: WAY-239809
